GO Biological Process Annotations 2025
Organism: Homo sapiens
Source: Harmonizome
curated annotations of genes with biological processes

growth plate cartilage morphogenesis: STC1
  The process in which the anatomical structures of cartilage are generated and organized. (Gene Ontology, GO_0003422)
detection of UV: OPN5
  The series of events in which an ultraviolet radiation (UV light) stimulus is received and converted into a molecular signal. Ultraviolet radiation is electromagnetic radiation with a wavelength in the range of 10 to 380 nanometers. (Gene Ontology, GO_0009589)
carbohydrate transport: SLC50A1
  The directed movement of carbohydrate into, out of or within a cell, or between cells, by means of some agent such as a transporter or pore. Carbohydrates are any of a group of organic compounds based of the general formula Cx(H2O)y. (Gene Ontology, GO_0008643)
response to light intensity: SLC24A1, SLC24A4
  Any process that results in a change in state or activity of a cell or an organism (in terms of movement, secretion, enzyme production, gene expression, etc.) as a result of a light intensity stimulus. (Gene Ontology, GO_0009642)
parental behavior: PTEN
  A reproductive behavior in which a parent cares for and rears offspring. (Gene Ontology, GO_0060746)
myo-inositol transport: SLC2A13, SLC5A1, SLC5A11, SLC5A3
  The directed movement of myo-inositol into, out of or within a cell, or between cells, by means of some agent such as a transporter or pore. Myo-inositol is 1,2,3,4,5/4,6-cyclohexanehexol, a growth factor for animals and microorganisms. (Gene Ontology, GO_0015798)
phosphatidylserine catabolic process: ABHD12, ABHD12B, ABHD16A, ABHD16B
  The chemical reactions and pathways resulting in the breakdown of phosphatidylserines, any of a class of glycerophospholipids in which the phosphatidyl group is esterified to the hydroxyl group of L-serine. (Gene Ontology, GO_0006660)
modulation by host of viral transcription: PSMC3
  Any process in which a host organism modulates the frequency, rate or extent of viral transcription. (Gene Ontology, GO_0043921)
caveola assembly: CAV1, CAV2, CAV3, EMP2, PACSIN2
  The aggregation, arrangement and bonding together of a set of components to form a caveola. A caveola is a plasma membrane raft that forms a small pit, depression, or invagination that communicates with the outside of a cell and extends inward, indenting the cytoplasm and the cell membrane. (Gene Ontology, GO_0070836)
nephric duct development: GATA3, LHX1, PKD1, PRKD2, WNT11
  The process whose specific outcome is the progression of a nephric duct over time, from its initial formation to a mature structure. A nephric duct is a tube that drains a primitive kidney. (Gene Ontology, GO_0072176)
gastric acid secretion: GHRL
  The regulated release of gastric acid (hydrochloric acid) by parietal or oxyntic cells during digestion. (Gene Ontology, GO_0001696)
positive regulation of microtubule depolymerization: AURKB, KATNB1, STMN2, TRPV4
  Any process that activates or increases the frequency, rate or extent of microtubule depolymerization. (Gene Ontology, GO_0031117)
plasma membrane raft distribution: PTPRC
lactose biosynthetic process: B4GALT1
  The chemical reactions and pathways resulting in the formation of lactose, the disaccharide galactopyranosyl-glucose. (Gene Ontology, GO_0005989)
regulation of transmission of nerve impulse: CARTPT, FGF12, FMR1, GLRA1, HCRT, SCO2
  Any process that modulates the frequency, rate or extent of transmission of a nerve impulse, the sequential electrochemical polarization and depolarization that travels across the membrane of a neuron in response to stimulation. (Gene Ontology, GO_0051969)
regulation of Schwann cell migration: CERS2
regulation of tongue muscle cell differentiation: TBX1
  Any process that modulates the frequency, rate or extent of tongue muscle cell differentiation. (Gene Ontology, GO_2001035)
meiotic DNA recombinase assembly: RAD51C
cellular response to bacterial lipoprotein: TIRAP, TLR10, TLR2
  Any process that results in a change in state or activity of a cell (in terms of movement, secretion, enzyme production, gene expression, etc.) as a result of a bacterial lipoprotein stimulus. (Gene Ontology, GO_0071220)
nephric duct morphogenesis: BMP4, GATA3, GPC3, LHX1, OSR1, PAX2
  The process in which the anatomical structures of the nephric duct are generated and organized. A nephric duct is a tube that drains a primitive kidney. (Gene Ontology, GO_0072178)
pyrimidine ribonucleoside diphosphate catabolic process: ENTPD4, ENTPD5, ENTPD7
  The chemical reactions and pathways resulting in the breakdown of pyrimidine ribonucleoside diphosphate, a compound consisting of a pyrimidine base linked to a ribose sugar esterified with diphosphate on the sugar. (Gene Ontology, GO_0009195)
atrioventricular bundle cell differentiation: IRX3, TBX5
  The process in which a relatively unspecialized cell acquires the specialized structural and/or functional features of a cell of the atrioventricular bundle. These cells are specialized cardiomyocytes that transmit signals from the AV node to the cardiac Purkinje fibers. (Gene Ontology, GO_0003167)
L-serine transport: SFXN1, SLC1A4, SLC38A2, SLC38A5
  The directed movement of L-serine, the L-enantiomer of 2-amino-3-hydroxypropanoic acid, into, out of or within a cell, or between cells, by means of some agent such as a transporter or pore. (Gene Ontology, GO_0015825)
regulation of intestinal lipid absorption: CLDN15, CLDN2, ENPP7, PRAP1
FMN biosynthetic process: RFK
  The chemical reactions and pathways resulting in the formation of FMN, the oxidized form of flavin mononucleotide (riboflavin 5'-(dihydrogen phosphate)), which acts as a coenzyme for a number of oxidative enzymes including NADH dehydrogenase. (Gene Ontology, GO_0009398)
positive regulation of beta-galactosidase activity: SFTPA2
metanephric nephron morphogenesis: PAX8, PRKD2, WT1
  The process in which the anatomical structures of the metanephric nephron are generated and organized. A metanephric nephron is the functional unit of the metanephros. (Gene Ontology, GO_0072273)
positive regulation of ovarian follicle development: ZP3
  Any process that activates or increases the frequency, rate or extent of ovarian follicle development. (Gene Ontology, GO_2000386)
pyridine-containing compound catabolic process: QPRT
  The chemical reactions and pathways resulting in the breakdown of a pyridine-containing compound, i.e. any compound that contains pyridine or a formal derivative thereof. (Gene Ontology, GO_0072526)
regulation of protein polyubiquitination: FOXF2, HAMP, MARCHF7, SASH1, SPSB4, TCF25
  Any process that modulates the frequency, rate or extent of protein polyubiquitination. (Gene Ontology, GO_1902914)
